Noonan syndrome 4
Mus musculus, Alliance of Genome Resources disease annotations

A Noonan syndrome that has material basis in heterozygous mutation in the SOS1 gene on chromosome 2p22.

Identifier: DOID:0060582
Synonyms: NS4
Parent terms: is a autosomal dominant disease; is a Noonan syndrome
Evidence codes: IEA electronic annotation; TAS traceable author statement

Associated genes (1):
- Sos1 (SOS Ras/Rac guanine nucleotide exchange factor 1): implicated, TAS (Sos1<tm1.2Rak>) PMID:21041952 | implicated via orthology, IEA based on SOS1 (Hsa)
